Organism: Homo sapiens
Source: Harmonizome dataset GEO Signatures of Differentially Expressed Genes for Diseases
Set type: disease perturbation
Association: gene-disease associations by differential expression of gene following disease perturbation
Measurement: gene expression by microarray

Increased expression (300):
CS, ADAM8, MAP2K4, PLXNB2, ACTG1, RPS27, EIF3G, SMAD6, ELOC, HSPD1, NFKB1, DYNC1H1, SERPING1, CDK11A, CKAP4, TRIM16, EIF6, FST, GARS1, COPA, LRRC17, CUX1, AP2M1, CCT7, MGRN1,
CCT2, TRIM28, CFD, AKR7A2, RING1, PTOV1, CALCOCO2, HAX1, EFEMP1, RPL31, EEF2, SFSWAP, EPRS1, SIT1, AP1G2, COX5B, RPL10, MRPS12, NME3, WBP2, PMP22, FSCN1, TUBB4B, SELENOW, ZNF384,
RPL17, RPL34, PRPF6, SMYD5, PTMA, FXR2, CHST3, GPLD1, TRAF3IP2, H2AZ2, CEBPB, RPL37A, DGKA, TLN1, RPL36A, DDIT3, NCOR2, SGSM2, TRIP6, FBL, RHOC, HACD2, DEXI, MT4, FAT2,
LDHA, NDUFAF3, LSM7, PSMC3IP, CYTH2, ACIN1, FOSL2, KCTD12, COL6A3, RBMS1, PEA15, SF3B2, LPCAT1, PKM, PSMB3, TBX2, DDAH2, CCNF, IDI1, EBAG9, FAM89B, ALPP, ALPK3, RAB13, YWHAH,
RRH, POLR2A, PITPNM1, CLEC16A, ATP5F1D, AFAP1, ATG9A, IRS2, UPF1, CSNK1A1, EIF4G2, TXNIP, RPS5, ARPC2, IFITM2, RPS4Y1, NDUFS4, TACC1, MXRA8, NAP1L4, ZBTB16, IFFO1, CTSH, EEF1D, CDIPT,
CFH, STAB1, NFKBIA, HTR6, MGMT, URM1, ADNP, KDELR2, PTPA, C1S, CAPNS1, IFITM3, URI1, STX4, RPS12, CEBPD, STX12, DKFZP586I1420, RARRES2, SET, SIAH2, SH3GLB1, PPIB, UQCRQ, CYP4A11,
STXBP1, ADRM1, RAN, VCP, SART1, BRMS1, HNRNPAB, NDUFV1, PPP1R15A, TSLIG3A, ANKS1A, PPIA, RPL27, FNTB, FNDC3A, COL6A2, RPL30, HMGN2, CREBZF, UBTF, HGS, CD151, LAMP1, C7, PUF60,
S100A10, RGS3, ACVR1, MAPK8IP1, MINPP1, EEF1G, SNX3, TKT, RPS23, BGN, HADHB, AZU1, WNT4, RPL8, RPS6, NDUFA1, PFKL, GABARAP, SIAH1, DAXX, CNOT4, HMGN1, DLGAP4, CYCS, OGDH,
SNRPG, SPAG7, ZFP36, LDHB, TADA3, RNF4, RPS20, THBS2, MLF2, SMARCE1, PTBP1, NDRG1, SDCBP, AARS1, CTDSP2, PSMA6, GNB1, ZZZ3, COMP, SNTB2, EMP1, ADAMTSL2, ID2, ANP32B, PFN1,
TUBB2A, LMNA, LASP1, CCT4, TLE5, GPR15, RPL13, GTPBP6, CYP11A1, B3GNT1, AK4, ELOVL5, TSPAN4, GMPS, SEPTIN8, FAM120A, COX6C, XPO1, SSRP1, GRIP2, RPL10A, SRF, CDC123, TCEAL4, EIF3I,
THBS3, NDUFS6, FKBP4, ENDOD1, MBD2, PPP1CC, HCRT, PSMB7, CCN5, LRPAP1, RPLP0, KRT8, HSPA5, MAP3K12, ATRX, MRPL23, NEDD8, STOM, TUBB, IL7R, ITSN1, EEF1A1, RPL38, SNRPB, NPM1,
KRT31, FLOT2, HADHA, TCP1, RPS15A, RGS16, KIF20B, DRAP1, IMPDH2, IER3, HNRNPA1, NDUFS2, XPO7, LAMA5, HCRTR2, PLOD3, AUTS2, SDC3, PODXL, SRRM2, PLOD1, UBE3C, TMEM41B, RPS16, RPS21

Decreased expression (300):
PAXIP1, CD79A, KAT7, ING2, BCL3, ANXA11, NR2C1, NONO, PPP2R2B, GLO1, ZFYVE26, AHNAK, UBC, PEX10, PCMT1, CPB2, CNPPD1, KRT2, TNFAIP1, LAMB4, MC5R, XBP1, SLC22A24, BUB3, SLC22A13,
HTRA2, CFAP410, GPD1L, EFR3A, SLC6A9, UTP3, MYO1C, TBC1D5, CDC16, VAMP3, HTRA1, CALM1, RPL15, BECN1, HS3ST1, GRIN2A, LOC728093, DELE1, SSNA1, UGT2B15, PDIA6, ENTPD6, MAST3, MSH3, SCP2,
NFE2L1, FAM114A1, LAPTM4A, HSPA9, TLE4, OPRL1, ITGA10, CD34, FDXR, GPR35, SUN2, SS18, TUBGCP2, MEG3, PAFAH1B1, SLC30A3, DMWD, TPT1, RABAC1, SLC1A4, MC2R, RPRD2, ABO, PPP2R5A, CSF1,
NTSR2, GLOD4, DAG1, CTCF, DPEP1, DDX19A, HNRNPH3, BLTP1, EBNA1BP2, DEK, IFRD2, PRRC2C, DTX4, AP3S1, GOLGA3, CIB1, MAN2A2, PRPH, YWHAB, CSK, ADAR, GZMH, CNPY2, SLC9A1, FOXG1,
F7, NCOA4, KAT2A, BTN2A1, PPM1H, FKBP2, DNPEP, PRKY, PSMD6, SEC22B, PCBP2, SCAF8, PGM1, INPP5K, MAT1A, CDC42EP3, CYFIP1, RAPGEF2, OR7E12P, LPGAT1, GPR6, USP22, PRRC2B, STOML2, YIPF6,
COPS5, PSMA1, RPL22, HAP1, PHB1, CRLF3, BSCL2, MCM3AP, AP1B1, TMEM184B, NPR3, COX7A1, TAF9, KDM5D, CNKSR1, MAEA, GMPR, CLP1, LTA4H, ITGB5, ISLR, CYP2E1, PHF24, ATP6V0A2, ARFRP1,
RALBP1, IRF9, IKBKG, CSPG5, CAP1, KRT18, CYP2A13, PXDN, ZFP36L2, PPFIA3, DNAJC8, MAOA, ZNF91, MCRS1, CCNA2, RALB, RPS13, CAMP, LLGL2, TBC1D2B, CCNI, MYH6, ADGRL3, RPS6KB2, AKAP17A,
TMEM11, PSMB4, LYPLA2, ODF1, MCM2, ALOX5, TSPO2, TNF, TBCE, TMEM63A, GABARAPL2, PIP5K1B, SIGMAR1, RPL9, ZC3H11A, GOT2, PRPSAP1, VCAN, CTNND1, RBM6, DHX38, SLC30A1, MAOB, EIF5, FZR1,
C1QL1, ATP10B, LOC100129361, MYOF, HSD17B10, MYL12A, PAX6, RBM8A, STAC, SLC13A2, EPS8, RRAS, DUSP11, BMPR1A, SYNGR2, HDLBP, ABCB9, PRDX6, ST6GALNAC4, CBX3, SH3BGRL, PSD4, WDFY3, TRIM21, INSIG2,
FLRT2, ARSL, FBXW11, EVI5, OTUB1, ARHGAP1, CASP8, POU6F1, BEX4, RTCA, FLT3, TRIOBP, RAP1GAP2, ANKRD46, TRAM1, GCAT, PRKAG1, MSC, NFYB, SUN1, GP2, VPS11, SLC4A7, MYEF2, RABGGTA,
MFAP2, SUMO1, COPB1, MED13, C2orf72, PSMB5, HFE, PWP2, CHMP2A, NCKIPSD, TM9SF2, LEPROTL1, IGF2R, DAP, SDC1, DOLK, ARF4, PNMT, KCNS3, EIF4B, HCAR3, CIRBP, CAMKK2, DNAJC7, IARS2,
EPB41L2, MACF1, RBBP8, MORC3, MAN2A1, PF4, CEP135, SMNDC1, ATP1A4, VARS1, NQO2, AHSG, PIEZO1, UGP2, IVNS1ABP, MCFD2, RXRB, TANC2, SNX4, CRCP, DNAH9, ART4, TENM4, MRPL58, BBX

Set: Atherosclerosis_Aorta Smooth Muscle Tissue_GSE420
Study: GSE420
Link: http://www.ncbi.nlm.nih.gov/geo/query/acc.cgi?acc=GSE420
